Organism: Mus musculus
Source: Gene Ontology annotations
Aspect: biological process
Evidence codes: IEA electronic annotation; IMP mutant phenotype

Genes annotated directly (3):
- Bcat2 (branched chain aminotransferase 2, mitochondrial): acts upstream of or within, IMP PMID:20237068 | involved in, IEA
- Bcat1 (branched chain aminotransferase 1, cytosolic): involved in, IEA
- Mcrip2 (MAPK regulated corepressor interacting protein 2): acts upstream of or within, IMP (occurs in brown fat) PMID:34088848

Further genes annotated to more specific terms (24):
Hmgcll1, Acad8, Acadsb, Auh, Dbt, Hsd17b10, Ivd, Bckdk, Slc25a44, Hmgcl, Ppm1k, Aldh6a1, Bckdhb, Acat1, Bckdha, Dao, Hibch, Hibadh, Mccc1, Mccc2, Pcx, Glud1, Dld, Echs1

GO term: branched-chain amino acid metabolic process
The chemical reactions and pathways involving amino acids containing a branched carbon skeleton, comprising isoleucine, leucine and valine.
Identifier: GO:0009081
Synonyms: branched chain family amino acid metabolism
Parent terms: is a amino acid metabolic process; is a carboxylic acid metabolic process
Child terms with annotated genes: L-leucine metabolic process (13); branched-chain amino acid biosynthetic process (1); branched-chain amino acid catabolic process (25)
